GO0007270 neuron neuron synaptic transmission
Homo sapiens, miEAA, miRWalk GO mature

microRNAs (52):
- hsa-let-7c-5p
- hsa-miR-103a-3p
- hsa-mir-106a
- hsa-miR-106a-5p
- hsa-mir-106b
- hsa-miR-106b-5p
- hsa-miR-107
- hsa-miR-10a-5p
- hsa-miR-124-3p
- hsa-miR-125b-5p
- hsa-miR-1301-3p
- hsa-miR-141-3p
- hsa-miR-144-3p
- hsa-miR-16-5p
- hsa-miR-17-5p
- hsa-miR-181b-5p
- hsa-miR-18a-5p
- hsa-miR-192-5p
- hsa-miR-193b-3p
- hsa-miR-197-3p
- hsa-miR-19a-3p
- hsa-miR-19b-3p
- hsa-miR-20a-5p
- hsa-miR-21-5p
- hsa-miR-214-3p
- hsa-miR-215-5p
- hsa-miR-216a-5p
- hsa-miR-217-5p
- hsa-miR-22-3p
- hsa-miR-221-3p
- hsa-miR-222-3p
- hsa-miR-23a-3p
- hsa-miR-23b-3p
- hsa-miR-26a-5p
- hsa-miR-26b-5p
- hsa-miR-27b-3p
- hsa-miR-29a-3p
- hsa-miR-29b-3p
- hsa-miR-320a-3p
- hsa-miR-320c
- hsa-miR-335-5p
- hsa-miR-34a-5p
- hsa-miR-484
- hsa-miR-494-3p
- hsa-miR-519a-3p
- hsa-miR-519c-3p
- hsa-miR-519d-3p
- hsa-miR-615-3p
- hsa-miR-744-5p
- hsa-miR-877-5p
- hsa-miR-9-5p
- hsa-miR-93-5p
